# TG(18:1(11Z)/22:2(13Z,16Z)/20:4(8Z,11Z,14Z,17Z))

Organism: Homo sapiens
Source: Harmonizome dataset HMDB Metabolites of Enzymes
Set type: metabolite
Association: protein-metabolite associations by manual literature curation
Measurement: association by literature curation

Genes (34):
- CPT1B (carnitine palmitoyltransferase 1B)
- CETP (cholesteryl ester transfer protein)
- LIPC (lipase C, hepatic type)
- PNPLA4 (patatin like domain 4, phospholipase and triacylglycerol lipase)
- MOGAT3 (monoacylglycerol O-acyltransferase 3)
- CPT1A (carnitine palmitoyltransferase 1A)
- PNLIP (pancreatic lipase)
- APOA4 (apolipoprotein A4)
- CD36 (CD36 molecule (CD36 blood group))
- PNPLA3 (patatin like domain 3, 1-acylglycerol-3-phosphate O-acyltransferase)
- PLB1 (phospholipase B1)
- PNLIPRP2 (pancreatic lipase related protein 2 (gene/pseudogene))
- APOA1 (apolipoprotein A1)
- APOE (apolipoprotein E)
- MOGAT2 (monoacylglycerol O-acyltransferase 2)
- LIPF (lipase F, gastric type)
- APOB (apolipoprotein B)
- SLC27A1 (solute carrier family 27 member 1)
- DGAT2 (diacylglycerol O-acyltransferase 2)
- LIPA (lipase A, lysosomal acid type)
- APOC3 (apolipoprotein C3)
- PNLIPRP1 (pancreatic lipase related protein 1)
- MTTP (microsomal triglyceride transfer protein)
- LIPG (lipase G, endothelial type)
- P4HB (prolyl 4-hydroxylase subunit beta)
- MOGAT1 (monoacylglycerol O-acyltransferase 1)
- LIPE (lipase E, hormone sensitive type)
- CPT2 (carnitine palmitoyltransferase 2)
- CEL (carboxyl ester lipase)
- CES1 (carboxylesterase 1)
- DGAT1 (diacylglycerol O-acyltransferase 1)
- MGLL (monoglyceride lipase)
- APOA5 (apolipoprotein A5)
- LPL (lipoprotein lipase)

Link: http://www.hmdb.ca/metabolites/HMDB49508
